Organism: Mus musculus
Source: miEAA, MNDR mature

microRNAs (15):
mmu-miR-19b-2-5p mmu-miR-92a-3p mmu-miR-363-3p mmu-miR-92a-1-5p mmu-miR-93-5p mmu-miR-20b-5p mmu-miR-18b-5p mmu-miR-20a-5p mmu-miR-19b-1-5p mmu-miR-25-3p mmu-miR-19a-3p mmu-miR-106b-5p mmu-miR-106a-5p mmu-miR-18a-5p mmu-miR-17-5p

microRNA set: cardiomyopathy
